Organism: Homo sapiens
Source: miEAA, GO Annotations indirect mature

microRNAs (247):
hsa-miR-6507-5p, hsa-miR-200c-3p, hsa-miR-106b-5p, hsa-miR-106a-5p, hsa-miR-3689a-3p, hsa-miR-6739-3p, hsa-miR-4430, hsa-miR-3124-3p, hsa-miR-1292-3p, hsa-miR-3679-3p, hsa-miR-526b-3p, hsa-miR-744-3p, hsa-miR-4782-3p, hsa-miR-4289, hsa-miR-764, hsa-miR-4668-3p, hsa-miR-548am-5p, hsa-miR-548o-5p, hsa-miR-548ah-5p, hsa-miR-548au-5p, hsa-miR-183-5p, hsa-miR-4643, hsa-miR-483-3p, hsa-miR-548as-5p, hsa-miR-4302,
hsa-miR-383-3p, hsa-miR-4295, hsa-miR-412-3p, hsa-miR-103a-2-5p, hsa-miR-509-3p, hsa-miR-6843-3p, hsa-miR-548c-5p, hsa-miR-548a-5p, hsa-miR-24-3p, hsa-miR-124-3p, hsa-miR-34b-5p, hsa-miR-4423-3p, hsa-miR-20a-5p, hsa-miR-451b, hsa-miR-4691-5p, hsa-miR-3609, hsa-miR-504-3p, hsa-miR-2682-5p, hsa-miR-5193, hsa-miR-142-3p, hsa-miR-584-5p, hsa-miR-7977, hsa-miR-3913-5p, hsa-miR-548av-5p, hsa-miR-7852-3p,
hsa-miR-6893-5p, hsa-miR-548ab, hsa-miR-564, hsa-miR-6742-3p, hsa-miR-7-5p, hsa-miR-3680-3p, hsa-miR-3666, hsa-miR-23a-3p, hsa-miR-143-3p, hsa-miR-6720-5p, hsa-miR-106a-3p, hsa-miR-302d-5p, hsa-miR-559, hsa-miR-130a-3p, hsa-miR-548aq-5p, hsa-miR-548bb-5p, hsa-miR-4284, hsa-miR-3140-3p, hsa-miR-548at-5p, hsa-miR-507, hsa-miR-1273h-5p, hsa-miR-6792-3p, hsa-miR-192-5p, hsa-miR-4797-3p, hsa-miR-6513-5p,
hsa-miR-150-5p, hsa-miR-6747-3p, hsa-miR-125b-5p, hsa-miR-548ak, hsa-miR-96-5p, hsa-miR-6512-3p, hsa-miR-548ae-5p, hsa-miR-8085, hsa-miR-93-5p, hsa-miR-4793-3p, hsa-miR-548y, hsa-miR-6736-5p, hsa-miR-466, hsa-miR-212-5p, hsa-miR-575, hsa-miR-4684-5p, hsa-miR-6788-5p, hsa-miR-19a-3p, hsa-miR-1976, hsa-miR-548ad-5p, hsa-miR-4266, hsa-miR-450b-5p, hsa-miR-940, hsa-miR-215-5p, hsa-miR-301a-3p,
hsa-miR-6088, hsa-miR-6807-5p, hsa-miR-1258, hsa-miR-151a-5p, hsa-miR-5696, hsa-miR-5579-5p, hsa-miR-6818-3p, hsa-miR-15b-3p, hsa-miR-548w, hsa-miR-6073, hsa-miR-6731-5p, hsa-miR-6501-5p, hsa-miR-7156-5p, hsa-miR-6858-3p, hsa-miR-4677-5p, hsa-miR-10a-5p, hsa-miR-29a-5p, hsa-miR-4676-5p, hsa-miR-3652, hsa-miR-122-5p, hsa-miR-6749-3p, hsa-miR-640, hsa-miR-429, hsa-miR-150-3p, hsa-miR-1272,
hsa-miR-4273, hsa-miR-935, hsa-miR-6732-3p, hsa-miR-20b-5p, hsa-miR-153-5p, hsa-miR-6733-3p, hsa-miR-541-5p, hsa-miR-1910-3p, hsa-miR-421, hsa-miR-6509-3p, hsa-miR-26a-1-3p, hsa-miR-30c-1-3p, hsa-miR-6888-5p, hsa-miR-3668, hsa-miR-186-5p, hsa-miR-302b-5p, hsa-miR-505-3p, hsa-miR-4729, hsa-miR-1262, hsa-miR-5583-3p, hsa-miR-34a-3p, hsa-miR-454-3p, hsa-miR-30b-3p, hsa-miR-6821-5p, hsa-miR-33b-5p,
hsa-miR-889-3p, hsa-miR-10b-5p, hsa-miR-33a-5p, hsa-miR-6849-3p, hsa-miR-548d-5p, hsa-miR-6878-5p, hsa-let-7e-5p, hsa-miR-5197-5p, hsa-miR-1193, hsa-miR-5699-3p, hsa-miR-6780a-5p, hsa-miR-4272, hsa-miR-1305, hsa-miR-4770, hsa-miR-548c-3p, hsa-miR-301b-3p, hsa-miR-302a-5p, hsa-miR-449c-5p, hsa-miR-548h-5p, hsa-miR-6511a-5p, hsa-miR-1322, hsa-miR-557, hsa-miR-6848-3p, hsa-miR-98-5p, hsa-miR-766-3p,
hsa-miR-4421, hsa-miR-4670-3p, hsa-miR-3689c, hsa-miR-660-3p, hsa-miR-4709-5p, hsa-miR-593-3p, hsa-miR-519d-3p, hsa-miR-375-3p, hsa-miR-204-5p, hsa-miR-34c-3p, hsa-miR-508-5p, hsa-miR-6821-3p, hsa-miR-181a-2-3p, hsa-miR-124-5p, hsa-miR-548ar-5p, hsa-miR-7844-5p, hsa-miR-6790-3p, hsa-miR-3122, hsa-miR-6776-5p, hsa-miR-7159-5p, hsa-miR-6779-5p, hsa-miR-4438, hsa-miR-548b-5p, hsa-miR-5692a, hsa-miR-19b-3p,
hsa-miR-30c-2-3p, hsa-miR-548i, hsa-miR-616-3p, hsa-miR-181b-5p, hsa-miR-3606-5p, hsa-miR-6808-5p, hsa-miR-6787-3p, hsa-miR-2355-5p, hsa-miR-3189-3p, hsa-miR-17-5p, hsa-miR-7151-3p, hsa-miR-34a-5p, hsa-miR-101-3p, hsa-miR-6895-3p, hsa-miR-129-5p, hsa-miR-200b-3p, hsa-miR-8054, hsa-miR-4803, hsa-miR-125a-3p, hsa-miR-548k, hsa-miR-548j-5p, hsa-miR-2392, hsa-miR-4517, hsa-miR-4701-3p, hsa-miR-3689b-3p,
hsa-miR-3135b, hsa-miR-548ap-5p, hsa-miR-887-5p, hsa-miR-4662a-5p, hsa-miR-661, hsa-miR-4789-3p, hsa-miR-130b-3p, hsa-miR-4796-3p, hsa-miR-186-3p, hsa-miR-3164, hsa-miR-34b-3p, hsa-miR-302f, hsa-miR-548ay-5p, hsa-miR-3934-5p, hsa-miR-378a-5p, hsa-miR-6820-3p, hsa-miR-3159, hsa-miR-4264, hsa-miR-4762-5p, hsa-miR-181a-5p, hsa-miR-450a-1-3p, hsa-miR-548l

microRNA set: regulation of nucleotide-binding oligomerization domain containing signaling pathway (GO:0070424)
